GO term: dopamine biosynthetic process from tyrosine
Species: Bos taurus
Database: Gene Ontology annotations
Description: The chemical reactions and pathways resulting in the formation of dopamine (3,4-dihydroxyphenylethylamine) from L-tyrosine, via the metabolic precursor 3,4-dihydroxy-L-phenylalanine (L-dopa). Dopamine is a catecholamine neurotransmitter and a metabolic precursor of norepinephrine and epinephrine.
Identifier: GO:0006585
Synonyms: dopamine anabolism from tyrosine; dopamine formation from tyrosine; dopamine synthesis from tyrosine
Parent terms: is a dopamine biosynthetic process
Aspect: biological process
Evidence codes: IBA biological aspect of ancestor

Genes annotated directly (1):
- TH (tyrosine hydroxylase): involved in, IBA
